Increased Lean Body Mass (MP:0003960)
Mus musculus, Enrichr library KOMP2 Mouse Phenotypes 2022

Set type: genes associated with a phenotype
Resource: https://www.mousephenotype.org/

Genes (284):
Mturn, Pcif1, Usp19, Vkorc1l1, Fbxl3, Nutm1, Tmem115, Scamp5, Cacna2d2, Rab3ip, Tifab, Prdm10, Pdzd8, Erap1, Pcdh18, Tff1, Herc3, Scarb2, Rbm22, Mrps35, Rreb1, Ino80d, Timm50, Ccdc122, Slc25a30,
Tmem72, Dhx40, Mta1, Fam163a, Fgl1, Cyba, Atp6v1d, Nrxn2, Hgsnat, Kif21b, Bscl2, Cyp27a1, Npepps, Dnajc14, Gys2, Ascc3, Tbc1d2b, Tnks, Gpld1, Sik1, Mtarc2, Spns1, Mettl18, Ptchd1, Dus2,
Dscc1, Nadk, Ddhd1, Chchd5, Ensa, Adora1, Neurl4, Aqp1, Ampd3, Abcc8, Fam117b, Lingo2, Acyp1, Rcan1, Plcb4, Mid1, Ncor2, Zbtb16, Klhl42, Col11a2, Dlgap4, Ablim1, Izumo1r, Auts2, Usp22,
Csmd3, Itch, Leprot, Tfeb, Slc24a3, Gngt2, Usp15, Sgms1, Galnt18, Sik3, Htr1b, Abcb11, Ctdspl2, Agl, Pdxp, Ydjc, Smagp, Ush1c, Chn1, Atp13a3, Rtbdn, Mlec, Ap1ar, Osbpl3, Gpr22,
Dclk2, Dynlrb2, Fnbp1l, Orc1, Camk1, Duoxa2, Chsy3, Tex261, Ncoa1, Bzw2, Gnas, Pcsk5, Rspo1, Zhx3, Slc29a3, Nrxn1, Myl3, Pudp, Pde1a, Exoc3, Ssh2, Plb1, Wrap53, Acbd5, Ccnd2,
Clpp, Trpc3, Efr3b, Per2, Zranb1, Emx1, Ckb, Gda, Dmd, Celsr1, Frmd5, Ehmt1, Dop1b, Krtap17-1, Kmt2a, Mysm1, Shisa7, Twist1, Chrna9, Clec3a, Cbx6, Gdap2, Kcnb1, Hspbap1, Abhd16a,
Arhgef4, Prkch, Fbxo11, Gsk3a, Ankrd9, Ttll1, Pbx3, Stx16, Mlx, Mthfd2l, Gkn2, Dipk1a, Mecom, Smyd5, Runx2, Secisbp2l, Xbp1, Cdh23, Sag, Syne2, Fkbp5, Ninj2, Peak1, Tfap4, Plekhm2,
Aqp3, Prelid2, Tcf7l2, Jmjd4, Adprs, Rad54l2, Cmtr2, Stim2, Nup37, Grik1, Snap29, Abcd3, Cnot7, Ptprd, Tmem248, Bnip2, Myo6, Akt2, Myo7a, Ik, Ap4e1, Dennd5b, Arid4b, Gpr65, Tmem260,
Fam161a, Cxcl5, Med23, Micu3, Dact3, Bhmt, Tat, Ccdc127, Mgme1, Rlbp1, Stard3nl, Slc51b, Foxp1, Cimip2c, Xylb, Phf5a, Gabra2, Lmod3, Wdr81, Peli1, Polb, Atp8b1, Epc1, Ifitm1, Oaf,
Vil1, Rrbp1, Otud3, Rasgrf1, Dlg4, Kdm4c, Dcun1d3, Elmo1, Cisd2, Cd300lg, Zswim1, Apbb3, Ptpn14, Kcne1, Ntrk2, Mettl24, Cdh10, Fahd2a, Natd1, Rnf10, Cidec, Pitpnc1, Cd200, Vsig4, Cibar1,
Tial1, Naa10, Lst1, Cand2, Spink14, Phf20l1, Ppp5c, Snap47, Ssbp2, Arsj, Lrrc41, Pfkm, Elmod1, Clcnkb, Adpgk, Tmem42, Fam120a, Tgm6, Mx1, Dock9, Prdm4, Copb2, Ogdh, Rnase10, Dbn1,
Retreg3, Ndufs3, Map3k1, Erp44, Setd1b, Dazap1, Trim29, Usp31, Gxylt2
